Organism: Homo sapiens
Source: Harmonizome dataset Klijn et al., Nat. Biotechnol., 2015 Cell Line Gene Expression Profiles
Set type: cell line
Association: gene-cell line associations by differential expression of gene across cell lines
Measurement: gene expression by RNA-seq

High expression (988):
ATP5MC2, PITRM1-AS1, DCTN2, TARBP2, SMUG1, PRPS2, COMMD1, LOC100506071, PRR13, ATF7, PCBP2, DNAAF5, PITRM1, RAB1A, COCH, MORN2, DHX57, CCT4, LOC100652999, EIF3B, TTC5, VRK2, MAP3K12, DHODH, ARL9,
M6PR, HCCS, TSFM, COPZ1, GEMIN6, STYXL1, NUDT1, PNPT1, PHC1, VAMP5, BOLA3, MDH2, TMEM231, PAPOLG, CDKL1, B4GALNT1, MRM2, MARS1, SHROOM2, AGAP2-AS1, XTBD1, PSMA3, PRMT5-AS1, MIR1204, MIR3198-2,
CCDC181, METTL1, CLP1, LSMEM2, ZFP91, COPS9, SPATA7, SLC27A5, FANCM, CDC123, MSL3B, EEF1AKMT3, PEX13, NFS1, MRPL35, TTL, TMX2, DTD2, STRAP, TSLIG3B, SERTAD2, SMKR1, CHCHD4, THAP4, MRPS9,
ERCC8, PRORP, XPO1, ZNF584, CDK4, SLC26A10P, RARB, TANGO6, POLE2, COPS2, SPA17, TIMM10, RXYLT1, TBL1X, PSMG3, NME1-NME2, RUVBL2, AGAP2, FANCL, MDH1, PVT1, ATP23, LRFN4, CAMK1, THNSL1,
CHLSN, CIB1, MRPS17, CSRNP1, PRMT5, YBX1, ME2, RAB21, MRPL19, MAPK6, GSTP1, FAM86C2P, WBP11P1, TMX1, FBXO36, MRPL12, KCMF1, FAH, FUT8, GFPT2, DNAAF4, DAD1, TXNL1, ARHGEF25, RTRAF,
DUS2, CINP, STMP1, GNA12, COX11, MRPS11, AAR2, GPX3, OS9, NME2, ANAPC10, LRR1, ABCE1, NOP10, LOC730257, KARS1, EID1, ZFP91-CNTF, TTI1, WDR12, PSMB5, TIMM21, NBDY, PIP4K2C, MRPL42,
PHF20, PSMA6, MED19, SSRP1, IMPACT, TSPAN31, LGALSL, AMHR2, GTF2E2, TALDO1, PNO1, ISCA1, ROMO1, SYAP1, IL15RA, ZNF664-FAM101A, EIF3IP1, SLX1A, UBE2L6, STXBP4, NEDD8-MDP1, KRR1, RMC1, AFG2B, NEDD8,
LSM6, PRDX4, FAM229B, USP34, MBTPS2, NUDT5, C12orf60, CFAP36, ZFAND2A, FBXO22-AS1, FBXO22, COPS8, NUBPL, ACAA2, IFT43, YBX3P1, SNRPD1, NIM1K, LOC100289097, RNF181, RFT1, CSNK1G3, ZDHHC5, METTL22, ABCF2, OXA1L,
MTLN, WDR38, FABP5, PPP1CA, CENPS-CORT, VCF2, DDX10, RCC1L, DPCD, SNAPC5, WDR48, LPXN, CCZ1, GALNT1, NPR3, EIF3CL, EIF2B2, PDCD5, ETFB, CCT2, FAM81A, CTU2, HJURP, SNRPF, LOC100287042,
FKBP3, PFDN4, NME1, NLN, YBX3, METTL2A, MANBAL, TSPAN7, NDUFV1, SORD, SEC61A2, PTP4A2, TMEM184C, VPS4A, DTWD1, IMMT, VKORC1L1, PHEX, MRPL36, SLC9B2, PUS10, ACTR2, SEC61G, GLRX5, CENPS,
IFTAP, RPL36AL, FAM220A, RNF216P1, SLC25A19, HMOX1, DNAAF2, GPR68, CCDC175, SEC23A, BSX, PARP8, DLST, PLTP, CDIN1, ASTE1, NAAA, OXNAD1, GDI2, EMC4, NAMPT, PTCD3, DPH6, FAHD2B, LLPH,
BCCIP, GABPB1, NAE1, MGAT2, FBXL13, MIR4263, MAFG-AS1, RCE1, CUL2, NPHP1, AIP, SNRPG, ZNG1B, CSGALNACT1, PSMD7, VPS54, MIR1244-2, COA8, TXNL4A, AP3S1, SPG21, SLIRP, FTL, KATNBL1P6, TGIF2-RAB5IF,
FAM184B, RPA3, NPC1, SOX7, PNP, MLF1, MRPL52, ZDHHC4, P4HB, TEX56P, NIP7, CTNNBL1, INTS13, COMMD10, ALAS1, DTX3, ECI2, CRSP8P, PSMD14, SUV39H2, LINC01140, CCNY, SNX6, EDEM2, OXSM,
DIPK1A, PIGF, RAD9A, PIR-FIGF, GTF3C6, AQR, DCAF13P3, PDIA3, UBE2MP1, RPL38, TPK1, SLC38A6, JKAMP, POMGNT2, PIGA, PIR, TMEM17, GRPEL1, RPLP1, EIF4H, TXNL4B, COTL1, AVIL, EME1, STYX,
PROCR, CKAP4, GLIPR1, SLC10A7, FOSB, MED27, SPR, MT2A, PLBD1, MOCOS, CMC2, SLC35G1, TOMM34, THADA, EIF3J, ERGIC3, RPS6KB2, TEX261, DERA, TPST1, MGST1, SLA2, TRMT5, COX16, EXOSC9,
PSMC4, CPSF2, NDUFB6, TMED7, LOC644762, POLR3G, INO80B, NMB, MRPS7, HYPK, SRFBP1, VTI1B, NDUFA12, MT-TT, COXFA4L3, PC, LOC100287290, PPP3R1, POLR2I, PHTF2, TPRKB, PSMB1, PIGY, GTF2A2, TMOD1,
TPGS2, TTC39C, USP14, USP39, CLCN4, CHPT1, WDR4, FAM177A1, CMSS1, SLC39A8, APOO, SBDS, SLC35E3, MRPL39, LAMA2, SUCLG1, MXRA7, YES1, DYNC2LI1, WDR36, ALKBH2, RWDD2B, STEAP1, TOMM5, EMC7,
SLX1A-SULT1A3, PDCD2L, OXSR1, WDPCP, ALDH1A3, AP2S1, TRIAP1, OSBPL1A, ASNSD1, OST4, GTPBP4, MT-TW, GTF2E1, SMOX, PRSS12, NDUFA10, PAPPA, ACO1, GPN3, MAPRE1, RTN4IP1, SLC6A6, NDRG3, RAB5IF, MECR,
DDX28, WNT2B, CNIH1, MSL3, UGP2, TAPT1-AS1, RASGRF2, RPUSD3, PRDX1, ADAP2, MRPS33, CAPN7, HDDC3, CABYR, CD302, LOC341056, TAMM41, L3HYPDH, SYNJ2BP-COX16, ATXN7L3B, UBE2F, POLR2L, KCTD1, APOC1, FOCAD,
KTN1-AS1, LOC100506321, ARG2, LOC100506844, EMC3, LOC401010, POLR1B, NOPCHAP1, TTC7B, TAF4B, SHISAL2B, HIF1A-AS2, POP4, PSMA1, ME1, RAP1B, MTFR1, SLC43A3, UTP4, ANAPC1, CGRRF1, ASB13, MAP2K1, UGDH, UBE2Q2,
FAM86JP, TUBGCP4, ABCG2, SNRPD2, GALK2, HSPA5, TM9SF1, EAPP, MLH1, ATP5MJ, GPC1, CTDSP2, BUD23, RPL13AP5, CISD1, LOC642441, CCDC59, TMEM106B, DDX47, HPDL, CDKN3, EMC8, FHOD3, MRPL3, DEF8,
PWP1, BRAT1, ELP2, ARL5A, FASTKD2, POLR2F, TMEM147, RPL17-C18orf32, FUT8-AS1, SCARNA22, EXOSC6, PSME1, MTPAP, PEPD, LOC646999, ST20-MTHFS, TMEM134, PIGN, CARNMT1, GCOM1, VDAC1, MLYCD, ETFA, UBE2D1, EEF2KMT,
LOC649330, HNRNPCL1, SPATA9, NDUFAF1, CLGN, CIAO2A, RBBP7, TACO1, SNX22, DNAL1, MANF, NMT2, HSD3B7, BCL6B, METTL6, PTGR3, HEATR5A, CCNH, ERAL1, RPH3AL, RAB9A, SDHAF3, SOD2, ANKRD39, DNAAF4-CCPG1,
SF3B5, DCUN1D5, CNIH3, RPP38, STK32C, CHST12, MACIR, OIP5-AS1, CTSC, MPHOSPH6, MAX, TTC4, CDK5RAP1, BCS1L, USP50, CCDC25, TK2, INTS10, TRAPPC2L, RPL17, ZNF614, MIR1825, NCOA7, VPS9D1-AS1, RPS16,
EID2, SRC, DPH5, TYMP, REEP5, RPSAP9, PRMT9, TBC1D15, ZNG1E, ARL4A, UQCC1, MROH7-TTC4, GET4, SNURF, HOMER2, MTFMT, RAB13, PSMB3, DTYMK, DGUOK, NOB1, LOC100129361, BAG2, TMED10, GCNT2,
HEBP1, NPM3, SNRPN, TMSB10, KCTD14, EIF3I, NDUFAF2, FRMD3, IFT56, SIX1, SYCP3, HSPB6, MIR4426, MTHFS, NFE2, PEX3, PAQR3, GPHN, HTATIP2, PSME2, XYLB, MIR4723, C1R, SNORD42A, TIMM50,
DUS4L, TMA16, SEPHS1, PORCN, HSPA14, BMP6, MLLT11, LARP6, ACOT13, CEP68, HACL1, ATP5F1A, CHP1, MRPL58, CCPG1, OTUB2, HRH1, RPUSD2, CFL2, PAPOLA, ATP13A3, CNDP2, LSM3, RPAIN, PFKP,
SLC25A17, PCGF5, ORC3, GPI, TUBGCP5, LRRC49, MYC, EMP3, COQ3, TRDMT1, PDIA3P1, GFM1, ATG12, HNRNPA1, PRDX6, NPRL3, NUDT19, ARHGAP11A, SLFN5, RBBP8, RWDD4, TNFRSF6B, WDR7, MT-TP, DYNLRB1,
NIPA2, MIR4741, GTPBP10, JAGN1, RPP25, MPI, NUTF2, RAB27B, SLC35D4, PRDX3, FANCB, SMAD1, IFT46, ANAPC11, ATP5PD, DIMT1, DUSP2, WARS2, BCL3, H2AJ, CHMP1B, EIF2S1, SDHB, SEC13, B4GALT2,
AGBL5, MEST, FCF1, WBP11, PREP, ALDOA, MTHFD1, EIF2S2, FTSJ1, SLC12A8, CTPS2, MT-TY, PHB1, INTS1, SMYD5, SERPINB9, SRP72, CA12, UROD, TBCA, TTC33, ZSCAN5B, COXFA4, FECH, POLDIP2,
CDC50A, IFRD2, SMIM8, LYSMD2, PSMA7, COX5A, BMAL2, MIOS, NT5C3B, MARCHF3, YWHAG, PTRH2, RAB18, GON7, CDK5, LOC643387, LDHA, LCTL, SS18, SEM1, CACNB4, PSMD11, SKP1, TMEM60, GUF1,
LACTB, TSLIG2, AREL1, ARHGAP5-AS1, UMAD1, FAM107B, GRAMD1B, TMEFF1, TMEM267, STAM, PDCL3, INTS15, NSF, PPIB, URB1-DT, ABHD4, TFAP2E, RUVBL1, SLC25A3, SNAPC1, DDIT3, LSM10, TCTN3, CKLF-CMTM1, FBXO33,
LAPTM4B, PFDN2, AKR1B1, KLHL8, YME1L1, CPM, ORAI1, LOC100506248, TM4SF19, BCAT2, TBX21, STARD7, LIMK1, MIR616, SRI, GSTM3, GPR3, SPCS1, IRAK2, GTF2H2C, FDX1, PPIL6, TGFB1, SLC7A11, ZCCHC4,
GALNT18, DSE, ANAPC5, SOD1, ACTR3B, CENPW, PLAUR, EHHADH-AS1, INTS12, FDXACB1, ATG5, MTMR2, MBD2, CKLF, CENPBD2P, SERPINB8, PIGK, PGD, UQCR11, CIMIP2B, MFF, C1S, APRT, CNTF, IPO4,
CEP120, MT-TC, CAPS2, DSN1, PRMT1, BLOC1S4, KDSR, TTC21A, TOMM20L, CHCHD5, ZNF25, GEMIN2, B4GALT6, KLHL18, RAG2, MRGBP, CAVIN4, FAM161A, PPP5D1P, ASB1, GPN1, IER3IP1, ZMYND11, NETO2, KDELR3,
SMG8, ACOT9, MAP4K5, ALG10, CLPP, PSMA5, LOC644936, RPL15, C1GALT1, GNG10, GSAP, SLC7A11-AS1, SMS, TLCD3A, ALYREF, TGM2, CDC27, PSMB6, GRIP2, ARHGAP5, TMEM158, PVR, MFSD1, VSIG10L, PSMD8,
MAFK, PRDM12, IFT22, MMACHC, WSB2, BDH2, MMD, ATP5F1E, TATDN3, DYM, CCDC32, FBH1, CBX5, SRXN1, SUMO2, PSENEN, TYRO3, SAMM50, RIPK2, RFK, RDH10, MSANTD3-TMEFF1, CNBD2, DERL2, ASF1A,
ATP5F1C, CLDN12, CYFIP1, PLEK2, SETD3, SYT12, PAQR5, LTA4H, LOC100132215, RNF138, GYS1, SCARB1, SNF8, LOC727896, INTS14, LOC100289098, NKIRAS1, ZWILCH, PITPNC1, H2AC20, PHYH, SENP8, PKM, NCS1, DNAJC12,
GNPDA2, RHEB, MRPL30, DLD, ARF4, TTC27, RSU1, CHUK, SLC27A4, SOCS6, KLHL15, PNPO, FBL, PSMB7, CIDECP1, BIRC3, MAP2K5, MNAT1, MRPL9, RPPH1, PPIL1, PITPNM1, G6PC3, SEMA4F, UBE3D,
LYAR, DHX40, CASP4, GEM, AIFM2, STK25, PIN4P1, PPP1R2B, CLCF1, C11orf65, CIBAR1, SMIM11

Low expression (600):
TSACC, FOXH1, PSMD6-AS2, MMP19, RPL32P3, SDCBP2, KIAA0753, EBLN2, BAZ2A, VAMP2, KIFC2, ALAD, PPFIA1, LINC01004, FAM13B, APC2, SNORD44, GOLGB1, MDM4, SNORD28, ZXDC, CLK1, IL18BP, PGAM2, PDXDC2P,
CNTROB, DRC12, CREBZF, SNORD36C, RGL4, ZFAND2B, PPP1R3E, CHD2, ZSWIM7, MALINC1, SYP, MALAT1, CPT1B, KMT2D, SMARCC2, LEMD2, KANK3, INO80D, SNORD48, QRICH2, MIR17HG, HCN3, PKD1P1, DDX42, MAPK7,
LRRC37A3, GRIPAP1, PKLR, PIP5KL1, TMEM198B, FP6628, PCNT, ARHGEF7, DVL3, LOC100129534, PAN3-AS1, ZNF33B, TNK2, SLC41A3, NUMA1, LOC100132356, ACAP1, LINC00342, PKD2L2, NKTR, PRKRIP1, PRDM15, PABIR2, ZC3H13, SH3BP5L,
CDK13, ASB16-AS1, RBM5, SNORD102, TBX19, NHLRC3, YJEFN3, TRIM66, TAF1, ZC3H11A, ANKRD10-IT1, BRD10, CEP350, IKZF4, NCOR1, ATRX, CARD9, ZMIZ2, TPCN2, EME2, MED22, SNORA72, DNASE1L2, SNORD45B, OGT,
PILRB, KREMEN2, EOLA1-DT, HNRNPA3, GPS2, C22orf46P, LAT, SPSB3, MFAP4, DDX17, LOC100630923, LOC150776, GUSBP11, ZNF37BP, FAM193B, ZNF692, TNK2-AS1, R3HDM2, ZNF251, ANKS3, SNORA25, GOLGA3, SEMA3F-AS1, HCFC1, LMNTD2,
GDPD3, NXPH4, LOC644794, POLM, BTG3, MDC1, FBXL6, RAB11B-AS1, CREBBP, FAM53A, TJAP1, AMT, LRRC24, SEPTIN7P2, SLTM, ITGB1BP2, SLC25A25-AS1, JAG1, SETD1A, LOC441124, NOTCH4, SEC31B, DVL2, CDK3, MYSM1,
LOC100128416, HYAL1, ZNF846, LINC00324, CCDC14, STAT2, MAVS, ZBTB34, PRRC2A, SRCAP, NUP214, CROCCP3, PRNP, ZNF707, LOC100288152, ZNF517, THRAP3, SLX4IP, GMDS-DT, CEL, GPT, MIR4517, MAP4K1, SRPK3, GON4L,
RAB5B, AJM1, UBN1, RAI1, ARGLU1, CASP8AP2, TUBGCP6, PVRIG, CEP131, PPP1R3F, C3orf62, SMYD4, HECTD4, GEN1, MSS51, CFAP410, CCHCR1, UPF3A, ASB16, ZNF767P, PAQR6, HYCC2, RTCA-AS1, AKAP9, PIDD1,
CROCCP2, SNORD87, GATD1, LOC692247, MIR1281, CHKB-CPT1B, FRMD8, ANO8, OCLM, LOC389247, DQX1, SETD4, ESR2, SMA4, LOC100506458, BPTF, DNAH1, CDK5RAP3, SNORD38A, TSSK6, CNTRL, OGA, AGER, PKD1, NOXO1,
RBBP6, MPHOSPH8, CLUHP3, SRSF5, NAT9, SLC35E2B, SMCR8, ZBTB40, HERC2P9, GTPBP2, AFG3L1P, LINC01000, LDB3, ULK1, CCDC57, PYGO2, ZNF782, SART1, MAML1, ARHGAP27P1, LOC100287896, DTX2P1-UPK3BP1-PMS2P11, ALOX12, ZNF768, SNHG1,
LOC100506713, MTHFR, DTD1, KDM6B, FKBP15, TTC31, KCNAB3, LINC00265, ZFTRAF1, LOC100131691, NEURL4, N4BP2L2, MIEF2, SECISBP2, SNORA44, ADCK5, LOC339666, PRRC2C, FBXL8, MZF1, SNORD55, ZNF384, RSPH9, CARHSP1, LOC100130027,
STPG3-AS1, ANKHD1-EIF4EBP3, VPS13B, SAXO4, LOC730183, ANKRD52, MAN2B2, ATF6B, LINC01061, NEIL1, BMS1P4, PNISR, SAPCD1, SMG7-AS1, RBM5-AS1, APBB3, MGME1, SRSF4, RNF40, ZNF763, RHBDD3, DCUN1D2, ANKHD1, MIB2, ZNF646,
LRCH3, SRRM2, CD160, RABEP2, PGLS, SLC39A5, MAMDC4, CLHC1, CUL7, HOOK2, KDM3B, AGAP6, CASP2, SMG5, SLC9A3, FNBP4, ACIN1, ZNF213, MCM3, LIME1, DIDO1, SNORD27, TPT1-AS1, SP2, WASHC2C,
ZNF142, SERPINF1, ACAP3, AHDC1, CCDC150, LRCH4, SDHAP2, CEP295, DDX12P, BOD1L1, CIRBP, MAPK8IP3, TPPP, DGCR8, SYNGAP1, SLC35E2A, FAM193A, BRD4, GIGYF1, HDAC6, MIR3916, SPATA25, BRD2, DCDC2B, ANKRD24,
TCF20, CHTOP, TPR, MUS81, TONSL, MIR4271, LOC100505620, SNORD60, ASB3, ERCC5, SNORD73A, PHACTR4, RYBP, TRIM41, GOLGA2, LOC100505870, KRI1, CCNL1, NFATC2IP, ERCC6, CHD5, SLFNL1, PPIL2, PROSER3, GPR75-ASB3,
TNRC6A, SNORD25, SS18L1, PDPK1, MYO9B, TP53, JPH3, PGAP3, ZNF263, C6orf47, CELF1, LOC100272217, ANKRD12, ZNF696, VAMP1, LINC00921, TET3, STAG3, SMG1, SNORD79, KCTD13, PAN3, MKRN2OS, ZNF672, ASXL1,
MIR570, ZNF669, RREB1, ALG11, SETD1B, MICU2, BICRAL, SMIM5, MXRA8, SPPL2B, SPEN, PNPLA7, DMPK, SMG1P1, CDC16, KHDC4, NPIPB3, INE1, CCDC18, BDP1, ATP6V1G2, LUC7L3, PHKG1, PRRC2B, PTCH2,
RBM4B, SF1, C21orf58, LRRC27, SP3, SYVN1, MNT, HIF1AN, GBA2, TMEM51-AS1, ATXN7L3, BNIPL, CREBRF, ZNF687, PPP1R12B, ATXN7, CHKB, RUBCN, LOC220729, CUX1, MED9, TIMM10B, TRIM52, ZNF587, KIAA0319L,
GCNT7, PRPF40B, ZER1, SNORD76, RPL23AP64, LOC100130548, SNAPC4, NEMP1, SNORD77, NEB, RAB11B, BIVM-ERCC5, ANKRD10, SNHG12, ZFC3H1, C20orf204, AKAP10, PLEKHJ1, KDM4B, LOC100133039, PRR14, WBP4, HNRNPUL2, EHMT1, KCNAB1,
CYB561D1, POLR2A, DELE1, MKI67, STRN, OTUD3, SLC27A3, CDH4, CENPF, C2orf92, ACRV1, GPR35, GGNBP2, TXLNA, CC2D1B, IQCB1, CLK2, GNG13, CEMP1, ZNF700, GSDMB, NISCH, ARHGEF18, TUBGCP3, CDK2,
NR2C2, ZNF621, LOC256880, SWSAP1, USF3, MIR3682, RAD50, SNORD22, AKAP3, RABGAP1, NONO, TADA2A, BSN, TIGD5, CRIPAK, DNAJC4, CBX4, CIC, NEAT1, CCDC93, ZGLP1, LOC155060, RNF44, PLA2G4B, KAT6B,
SNORD29, LOC100287497, POLH, SPTAN1, MARF1, ZNF446, TAF6L, KCP, GPR75, PLEKHH3, TOPBP1, TSSK3, ZCWPW1, SCART1, FBXL19-AS1, DNAJB2, TEX22, C15orf62, HSF4, ZNF335, LINC01134, SAP25, ZBTB3, LINC01347, ZNF417,
CLDN15, EP300, UVSSA, PRP4K, CPAP, MIR25, ZNF557, KATNIP, PI4KA, LOC100294033, SMPD3, LOC286437, SNORA16A, MARK2, SETD2, MATN1-AS1, TMEM94, SP4, SH3GLB2, PROSER1, MT-TL2, NPC1L1, CHAMP1, TEKTIP1, IP6K2,
ZNF740, ABCA7, ZBTB22, ARRDC1, PCOTH, AMIGO3, MAU2, MROH6, SMG9, INPP5E, PDXDC1, SPOCK2, MIR3934, TMEM191A, MYO18A, BAG6, BAIAP2L2, ZNF292, DNHD1, DIP2A, JRK, ATXN2L, USF1, NDOR1, CPSF7

Gene set: NCI-H1792
disease: adenocarcinoma (lung primary) (Cell Line Ontology, CLO_0008019)
